Organism: Homo sapiens
Source: KEA3, GTEx.coexp library
Content: genes co-expressed with the kinase across GTEx samples

Co-expressed genes (300):
ISLR, PBRM1, SEPTIN10, ABRAXAS1, ANGPTL1, BOC, VIRMA, EXT2, TTC23, NID1, CYP20A1, RPL23, DDR2, TWSG1, CD99, ABL1, FZD6, IRS1, STON1, MYO1C, RPL7, LEPROT, TRIOBP, ANO6, ANTXR2,
SNTB2, TAF1, REXO2, SETD1B, ERCC6L2, TCF7L1, ZZZ3, BTBD7, TCF12, TMEM64, PDGFRB, KANK2, SS18, GATAD1, LPP, PDZRN3, SEMA3C, PARD3B, TEAD3, BNC2-AS1, TIMP2, TTC28, PTPN14, ADGRA2, SPICE1,
FAT4, TRIM4, DENND4C, ATF7, ATL3, EP300, EIF3E, ATRAID, TSPAN4, TAF2, RPL35A, CAPN7, NEK9, SH3D19, STAG1, EVC2, CFAP97, SAV1, CAVIN1, FAM114A1, RPL30, HSPG2, KDELR1, RPS3A, ADAMTS9-AS2,
ADH5, PHC3, THG1L, GINM1, KIF7, VPS13B, MAMDC2, EFEMP2, SMARCE1, C11orf58, MARVELD1, RBM7, ZMYM1, SP3, SYDE1, CCDC102A, CHST14, DVL3, GNG12, APLF, TMEM200B, UBE2Q2P1, KIRREL1, WWTR1, VANGL1,
LATS1, EIF3F, MIPOL1, FERMT2, FKBP7, HNRNPA0, AIDA, NRP2, SYDE2, COL6A1, PALLD, MMP14, ITPRIPL2, GOLGA6L4, VPS54, SPART-AS1, SCMH1, AMMECR1L, SIN3A, RAB34, RBPMS, FBH1, AXL, MTAP, DENND2B,
EMILIN1, MTR, RPS16, RPL9, RPL22, BNC2, ZNF558, ZNF665, CREBBP, ACVR1, ASXL1, PIBF1, LSM14A, ZKSCAN8, RAB13, ZNF311, SLC30A5, PHETA2, ZNF559, SLC12A4, DZIP1L, EIF2D, TEAD2, STK3, STXBP4,
SNX33, PHF3, VGLL4, UBE2Q2, ETAA1, PRP4K, MED13L, NPHP3, RPS15A, NUP160, ZNF354B, VCL, TMEM43, THOC2, PAWR, EVC, SON, KLHL20, SENP6, COMMD6, SYNCRIP, CTDSP2, ARNT, TGFB1I1, DTWD1,
RPL17, PABPC5, PRKD3, LAMA4, CORO1C, TNRC18, CCDC122, CYBRD1, ZNF343, SNX7, SEC31A, PTPN21, POGLUT3, NSA2, POFUT1, RPL5, SRSF4, SHPRH, SLAIN2, DDX3X, BMPR1A, CCDC50, ATL2, DCP1B, PARVA,
ZNF502, PRDM5, ZNF300, PKN2, LATS2, FBXL12, RPL10, NFATC4, PRIMPOL, RPS20, YAP1, SETMAR, HNRNPUL1, SEC24B, PXDN, DIAPH2, SMAD2, ARHGAP10, ATP11C, AFF4, PCID2, CALD1, RPS13, LAMB2, TULP3,
PIAS3, RAI2, GAS1RR, SIX5, MLLT10, DORIP1, SMC5, EHD2, CAV1, LRIG3, TSHZ3, GLT8D2, TBC1D2B, CNTLN, MAP7D3, UNC45A, MRGPRF, PDGFC, PPIL4, CWC22, RPL10A, PGRMC2, GLI2, RNF217, LAPTM4A,
DNAJC13, SMAD5, GLG1, OLFML3, ITGB1, ZNF354C, GOLPH3, CRTAP, PPP1R12A, THUMPD1, KCTD9, AFAP1, FKBP9, WDR1, SOS1, TUG1, CRTC3, LYRM4-AS1, LZTS2, LRRC41, TRIP6, SCAF8, REST, TASOR2, COL6A2,
NIPBL, SNX9, TMEM109, ZNF577, PDGFRA, DDX50, ESYT2, PPP6R3, MPZL1, RBMS1, KCTD10, SMAD4, ZBTB8A, BTF3, MYOF, ROR2, TOR1AIP1, RPS24, LAMC1, TGFBR3, NUP54, DDX42, ZNF345, NOTCH2, GLI3

Kinase: RYK (receptor like tyrosine kinase)
